Organism: Homo sapiens
Source: Harmonizome dataset ENCODE Transcription Factor Binding Site Profiles (part 2 of 4)
Set type: transcription factor binding site profile
Association: gene-transcription factor binding site profile associations by binding of transcription factor near transcription start site of gene in cell line
Measurement: transcription factor DNA-binding by ChIP-seq

Genes, continued:
ENOX2 ENPP2 ENSA ENTPD3-AS1 ENTPD4 ENTPD5 ENTPD6 ENTPD7 ENTR1 ENTREP3 ENY2 EOGT EOLA1 EOLA2 EP300 EP400 EP400P1 EPAS1 EPB41 EPB41L4A EPB41L4A-AS1 EPB41L4B EPB41L5 EPC1 EPC2
EPCIP-AS1 EPG5 EPHA10 EPHA2 EPHB2 EPHB3 EPHB4 EPHB6 EPHX1 EPM2A EPM2AIP1 EPN1 EPN2 EPOP EPOR EPRS1 EPS15 EPS15L1 EPS8 ERAL1 ERAP1 ERBB2 ERBB3 ERBIN ERC1
ERC2 ERCC1 ERCC2 ERCC3 ERCC4 ERCC5 ERCC6 ERCC6L ERCC6L2 ERCC6L2-AS1 ERCC8 ERF ERG28 ERGIC1 ERGIC2 ERGIC3 ERH ERI1 ERI2 ERI3 ERICH1 ERICH6 ERLEC1 ERLIN1 ERLIN2
ERMAP ERMARD ERMP1 ERN1 ERO1A ERO1B ERP29 ERP44 ERRFI1 ERV3-1 ERVK13-1 ESAM ESCO1 ESCO2 ESD ESF1 ESM1 ESPL1 ESR2 ESRP2 ESRRA ESS2 ESYT1 ESYT2 ETAA1
ETF1 ETFA ETFB ETFDH ETFRF1 ETNK1 ETNK2 ETS2 ETV1 ETV2 ETV3 ETV4 ETV5 ETV6 EVA1B EVA1C EVI2A EVI5L EWSR1 EXD1 EXD2 EXD3 EXO1 EXO5 EXOC1
EXOC2 EXOC3 EXOC3-AS1 EXOC3L1 EXOC4 EXOC5 EXOC6B EXOC7 EXOC8 EXOG EXOSC1 EXOSC10 EXOSC2 EXOSC3 EXOSC4 EXOSC5 EXOSC6 EXOSC7 EXOSC8 EXOSC9 EXT1 EXT2 EXTL2 EXTL3 EYA1
EYA3 EZH1 EZH2 EZR F2R F2RL1 F2RL2 FAABTP FAAP100 FAAP24 FABP5 FABP5P3 FADD FADS1 FADS2 FADS3 FAF1 FAF2 FAHD1 FAHD2A FAHD2B FAIM FAM110A FAM110B FAM111A
FAM111B FAM114A1 FAM114A2 FAM117A FAM117B FAM120A FAM120AOS FAM120B FAM131A FAM131C FAM133A FAM133B FAM135A FAM13B FAM13C FAM149B1 FAM151B FAM156A FAM161A FAM161B FAM162A FAM167A FAM167B FAM168A FAM168B
FAM171A2 FAM171B FAM174A FAM174C FAM177A1 FAM184A FAM185A FAM193B FAM199X FAM204A FAM20B FAM216A FAM217B FAM219A FAM219B FAM220A FAM221A FAM222A FAM222B FAM225A FAM225B FAM227B FAM229B FAM234A FAM241A
FAM241B FAM24A FAM24B FAM24B-CUZD1 FAM32A FAM3C FAM43A FAM47E FAM50B FAM53A FAM53B FAM53C FAM76A FAM76B FAM78A FAM86B1 FAM86B2 FAM86C1P FAM86C2P FAM86DP FAM86EP FAM86FP FAM86HP FAM89B FAM8A1
FAM91A1 FAN1 FANCA FANCB FANCC FANCD2 FANCE FANCF FANCG FANCI FANCL FANCM FANK1 FAP FAR1 FARP1 FARP2 FARS2 FARSA FARSB FAS FAS-AS1 FASN FASTK FASTKD1
FASTKD2 FASTKD3 FASTKD4 FASTKD5 FAT1 FAT4 FAU FAXC FAXDC2 FBF1 FBH1 FBL FBLN1 FBLN5 FBN1 FBXL12 FBXL13 FBXL14 FBXL15 FBXL17 FBXL18 FBXL19-AS1 FBXL2 FBXL20 FBXL3
FBXL4 FBXL5 FBXL6 FBXL7 FBXL8 FBXL9P FBXO10 FBXO11 FBXO15 FBXO16 FBXO17 FBXO21 FBXO22 FBXO24 FBXO25 FBXO27 FBXO28 FBXO3 FBXO30 FBXO31 FBXO32 FBXO33 FBXO34 FBXO36 FBXO38
FBXO4 FBXO42 FBXO43 FBXO45 FBXO46 FBXO48 FBXO5 FBXO6 FBXO7 FBXO8 FBXO9 FBXW11 FBXW2 FBXW4 FBXW5 FBXW7 FBXW8 FBXW9 FCF1 FCHO2 FCHSD2 FCSK FDFT1 FDPS FDX1
FDX2 FDXACB1 FDXR FECH FEM1A FEM1B FEM1C FEN1 FER FER1L6-AS1 FERMT2 FERMT3 FERRY3 FEZ2 FGD6 FGF11 FGF14 FGF14-IT1 FGF18 FGF2 FGF5 FGF7P3 FGF7P6 FGFBP3 FGFR1
FGFR1OP2 FGGY FH FHAD1 FHIP1A FHIP1B FHIP2A FHIP2B FHOD1 FHOD3 FIBP FICD FIG4 FIGN FIGNL1 FIMP1 FIP1L1 FIRRM FIS1 FITM2 FIZ1 FJX1 FKBP10 FKBP11 FKBP14
FKBP15 FKBP1A FKBP1A-SDCBP2 FKBP1B FKBP2 FKBP3 FKBP4 FKBP5 FKBP7 FKBP9 FKBPL FKRP FKTN FLAD1 FLCN FLI1 FLII FLJ13224 FLJ30679 FLJ33534 FLJ36000 FLJ36777 FLJ37035 FLJ42351 FLJ44511
FLNB FLNC FLOT2 FLRT2 FLRT3 FLT3LG FLVCR1 FLVCR1-DT FLYWCH1 FLYWCH2 FMC1 FMN1 FMN2 FMNL2 FMNL3 FMO5 FMR1 FN1 FN3KRP FNBP1 FNBP1L FNBP4 FNDC3A FNDC3B FNDC4
FNDC8 FNIP1 FNIP2 FNTA FNTB FOS FOSB FOSL1 FOSL2 FOXA3 FOXC1 FOXD1 FOXH1 FOXJ1 FOXJ2 FOXJ3 FOXK1 FOXK2 FOXM1 FOXN2 FOXN3 FOXO1 FOXO3 FOXP1 FOXP4
FOXRED1 FOXRED2 FPGS FPGT FPGT-TNNI3K FRA10AC1 FRAS1 FRAT1 FRAT2 FRG1 FRG1BP FRMD3 FRMD5 FRMD6-AS1 FRMD8 FRS2 FRS3 FRYL FRZB FSAF1 FSCN1 FSD1L FSIP1 FST FSTL1
FSTL3 FSTL5 FTH1 FTL FTO FTSJ1 FTSJ3 FTX FUBP1 FUBP3 FUCA1 FUCA2 FUNDC2 FURIN FUS FUT2BP FUT4 FUZ FXN FXR1 FXR2 FYCO1 FYN FYRD1 FYTTD1
FZD1 FZD2 FZD3 FZD4 FZD5 FZD6 FZD7 FZD8 FZD9 FZR1 G2E3 G3BP1 G3BP2 G6PC3 G6PD GAA GAB1 GAB2 GABARAP GABARAPL1 GABARAPL2 GABPA GABPB1 GABPB1-IT1 GABPB2
GADD45A GADD45B GADD45GIP1 GAK GALC GALE GALK1 GALK2 GALM GALNS GALNT10 GALNT11 GALNT15 GALNT18 GALNT2 GALNT4 GALNT7 GALT GAN GANAB GANC GAPDH GAPVD1 GAR1 GAREM1
GARIN5A GARRE1 GARS1 GART GAS1 GAS2L1 GAS2L3 GAS5 GATA3 GATAD1 GATAD2A GATAD2B GATB GATC GATD1 GATD3 GATM GBA1 GBA1LP GBA2 GBE1 GBF1 GCA GCAT GCC1
GCC2 GCDH GCFC2 GCH1 GCKR GCLC GCLM GCN1 GCSH GDAP1 GDAP2 GDE1 GDF11 GDF15 GDF9 GDI2 GDNF GDPD1 GDPD4 GDPD5 GDPGP1 GEM GEMIN4 GEMIN5 GEMIN6
GEMIN7 GEMIN8 GEMIN8P4 GEN1 GET1 GET3 GET4 GFAP GFER GFM1 GFM2 GFOD1 GFOD2 GFOD3P GFPT1 GFUS GGA1 GGA2 GGA3 GGACT GGCT GGCX GGH GGN GGNBP2
GGPS1 GGT7 GGTA1P GHDC GHITM GHR GID4 GID8 GIGYF2 GIN1 GINM1 GINS1 GINS2 GINS3 GINS4 GIPC1 GIT1 GIT2 GJA1 GJA10 GJC1 GJD3 GK GK5 GKAP1
GLA GLB1 GLB1L GLCCI1 GLCE GLE1 GLG1 GLI4 GLIPR1 GLIPR1L1 GLIPR1L2 GLIPR2 GLIS3 GLMN GLMP GLO1 GLOD4 GLRA1 GLRX GLRX2 GLRX3 GLRX5 GLS GLT8D1 GLT8D2
GLTPD2 GLUD1 GLUL GLYCTK GLYR1 GM2A GMCL1 GMDS GMEB2 GMFB GMNN GMPPA GMPPB GMPR2 GMPS GNA11 GNA13 GNAI1 GNAI2 GNAI3 GNAO1-AS1 GNAQ GNAS-AS1 GNB1 GNB1L
GNB2 GNB4 GNG10 GNG11 GNG12 GNG2 GNG3 GNG4 GNG5 GNL2 GNL3 GNL3L GNPAT GNPDA1 GNPDA2 GNPNAT1 GNPTAB GNPTG GNRHR2 GNS GOLGA1 GOLGA2 GOLGA3 GOLGA4 GOLGA5
GOLGA7 GOLGA8A GOLGB1 GOLIM4 GOLM2 GOLPH3 GOLT1B GON4L GON7 GOPC GORAB GORASP1 GORASP2 GOSR1 GOSR2 GOT1 GOT2 GPAA1 GPALPP1 GPAM GPAT4 GPATCH1 GPATCH11 GPATCH2 GPATCH2L
GPATCH3 GPATCH4 GPATCH8 GPBP1 GPBP1L1 GPC1 GPC2 GPC6 GPCPD1 GPD1L GPD2 GPER1 GPHN GPHRA GPHRB GPI GPKOW GPN1 GPN2 GPN3 GPNMB GPR107 GPR108 GPR137 GPR137C
GPR155 GPR157 GPR158 GPR161 GPR176 GPR180 GPR19 GPR3 GPR37 GPR39 GPR63 GPR85 GPRASP3 GPRC5A GPRIN1 GPS1 GPS2 GPSM1 GPSM2 GPT2 GPX1 GPX4 GPX8 GRAMD1A GRAMD1C
GRAMD2A GRB2 GREM1 GREM2 GRHL1 GRHPR GRIA2 GRIN2D GRINA GRIPAP1 GRK2 GRK4 GRK5 GRK6 GRM2 GRN GRPEL1 GRPEL2 GRSF1 GRWD1 GSAP GSDME GSE1 GSK3A GSK3B
GSPT1 GSPT2 GSR GSS GSTA4 GSTCD GSTK1 GSTM4 GSTO1 GSTO2 GSTP1 GSTT2 GSTT2B GSTZ1 GTF2A1 GTF2A2 GTF2B GTF2E1 GTF2E2 GTF2F1 GTF2F2 GTF2H1 GTF2H2 GTF2H2B GTF2H2C
GTF2H2C_2 GTF2H3 GTF2H5 GTF2I GTF2IP1 GTF2IRD1 GTF2IRD2 GTF2IRD2B GTF3A GTF3C1 GTF3C2 GTF3C3 GTF3C4 GTF3C5 GTF3C6 GTPBP1 GTPBP10 GTPBP2 GTPBP3 GTPBP4 GTPBP8 GTSE1 GTSE1-DT GUCD1 GUCY1A2
GUF1 GUK1 GULP1 GUSB GUSBP1 GUSBP11 GUSBP15 GUSBP2 GUSBP3 GUSBP4 GUSBP5 GXYLT1 GXYLT2 GYG1 GYS1 H1-0 H1-10 H1-10-AS1 H1-2 H1-3 H1-4 H1-5 H2AC11 H2AC12 H2AC13
H2AC14 H2AC15 H2AC16 H2AC17 H2AC18 H2AC19 H2AC20 H2AC21 H2AC25 H2AC4 H2AC6 H2AC7 H2AC8 H2AJ H2AX H2AZ1 H2AZ2 H2BC10 H2BC11 H2BC12 H2BC13 H2BC14 H2BC15 H2BC17 H2BC18
H2BC20P H2BC21 H2BC26 H2BC3 H2BC4 H2BC5 H2BC6 H2BC7 H2BC8 H2BC9 H2BP1 H3-3A H3-3B H3C1 H3C10 H3C11 H3C12 H3C13 H3C14 H3C15 H3C2 H3C3 H3C4 H3C6 H3C7
H3C8 H3P6 H4C1 H4C11 H4C12 H4C13 H4C14 H4C15 H4C16 H4C2 H4C3 H4C4 H4C5 H4C6 H4C8 H4C9 H6PD HABP4 HACD1 HACD2 HACD3 HACE1 HACL1 HACL2 HADH
HADHA HADHB HAGH HAGHL HAND2 HAND2-AS1 HAPLN1 HAPSTR1 HARBI1 HARS1 HARS2 HAS2 HAS2-AS1 HAS3 HASPIN HAT1 HAUS1 HAUS2 HAUS3 HAUS4 HAUS5 HAUS6 HAUS7 HAUS8 HAX1
HBEGF HBP1 HBQ1 HBS1L HCCS HCFC1 HCFC1R1 HCFC2 HCG18 HCG25 HCN2 HCN3 HCST HDAC1 HDAC10 HDAC11 HDAC2 HDAC3 HDAC4 HDAC5 HDAC6 HDAC7 HDAC8 HDDC2 HDDC3
HDGF HDGFL2 HDGFL3 HDHD2 HDHD5-AS1 HDIP1 HDLBP HEATR1 HEATR3 HEATR4 HEATR5A HEATR5B HEATR6 HEBP1 HECA HECTD1 HECTD2 HECTD3 HECTD4 HECW2 HEG1 HELB HELLS HELQ HELZ
HEMK1 HEMK2 HERC1 HERC2 HERC2P3 HERC3 HERC4 HERC5 HERC6 HERPUD1 HERPUD2 HES1 HES3 HES7 HEXA HEXA-AS1 HEXB HEXD HEXIM1 HEXIM2 HEY1 HGH1 HGS HGSNAT HHAT
HHEX HIBADH HIBCH HIC1 HIC2 HIF1A HIF1AN HIGD1A HIGD2A HIGD2B HIKESHI HILPDA HINFP HINT1 HINT2 HINT3 HIP1 HIP1R HIPK1 HIPK2 HIPK3 HIRA HIRIP3 HIVEP1 HIVEP2
HIVEP3 HJURP HK2 HLA-E HLCS HLF HLTF HLX HM13 HMBOX1 HMBS HMCES HMG20A HMG20B HMGA1 HMGA2 HMGB1 HMGB2 HMGB3 HMGCL HMGCR HMGCS1 HMGN1 HMGN2 HMGN3
HMGN4 HMGN5 HMGXB3 HMGXB4 HMMR HMOX1 HMOX2 HNRNPA0 HNRNPA1 HNRNPA1L2 HNRNPA1P10 HNRNPA2B1 HNRNPA3 HNRNPAB HNRNPC HNRNPD HNRNPDL HNRNPF HNRNPH1 HNRNPH2 HNRNPH3 HNRNPK HNRNPL HNRNPLL HNRNPM
HNRNPR HNRNPU HNRNPUL1 HNRNPUL2 HNRNPUL2-BSCL2 HOGA1 HOMER1 HOMER3 HOOK2 HOOK3 HOXC4 HOXC5 HOXC6 HOXC9 HOXD10 HOXD8 HOXD9 HP1BP3 HPCA HPCAL1 HPD HPF1 HPRT1 HPS1 HPS3
HPS4 HPS5 HPS6 HRAS HRCT1 HRH1 HROB HS1BP3 HS2ST1 HS3ST3A1 HS3ST3B1 HSBP1 HSCB HSD11B1L HSD17B10 HSD17B11 HSD17B14 HSD17B4 HSD17B7 HSD17B7P2 HSD3B7 HSDL1 HSDL2 HSF1 HSF2
HSF2BP HSP90AA1 HSP90AB1 HSP90B1 HSPA14 HSPA1L HSPA2 HSPA4 HSPA4L HSPA5 HSPA8 HSPA9 HSPB1 HSPB6 HSPB9 HSPBAP1 HSPBP1 HSPD1 HSPE1 HSPE1-MOB4 HSPH1 HTR1D HTR5A HTR7P1 HTRA2
HTT HTT-AS HUS1 HUWE1 HYAL2 HYAL3 HYCC1 HYCC2 HYDIN HYKK HYOU1 HYPK IAH1 IARS1 IARS2 IBA57 IBTK ICA1L ICAM1 ICE1 ICE2 ICMT ID1 ID2 ID3
IDE IDH1 IDH2 IDH3A IDH3B IDH3G IDI1 IDNK IDS IDUA IER2 IER3 IER3IP1 IER5 IER5L IFFO1 IFI16 IFI27L1 IFI27L2 IFI6 IFIH1 IFIT3 IFIT5 IFITM2 IFITM3
IFNAR1 IFNGR1 IFNGR2 IFRD2 IFT122 IFT140 IFT172 IFT20 IFT22 IFT25 IFT27 IFT38 IFT43 IFT46 IFT52 IFT54 IFT56 IFT57 IFT70A IFT74 IFT80 IFT81 IFT88 IFTAP IGBP1
IGF1R IGF2BP2 IGF2BP3 IGF2R IGFBP2 IGFBP4 IGFBP5 IGFBP6 IGFLR1 IGHMBP2 IGSF9 IK IKBIP IKBKB IKZF2 IKZF5 IL10RB IL11 IL15 IL17D IL17RC IL1RAP IL4 IL4I1 IL6
IL6R IL6ST IL7 ILF2 ILF3 ILK ILKAP IMMP1L IMMP2L IMMT IMP3 IMP4 IMPA1 IMPACT IMPDH1 IMPDH2 INAFM1 INCA1 INCENP ING1 ING2 ING3 ING4 ING5 INIP
INKA1 INKA2 INO80 INO80B INO80B-WBP1 INO80C INO80D INO80E INPP1 INPP4A INPP5A INPP5B INPP5E INPP5F INPP5K INPPL1 INSIG1 INSIG2 INSM2 INSR INSRR INSYN2B INTS1 INTS10 INTS11
INTS12 INTS13 INTS14 INTS15 INTS2 INTS3 INTS4 INTS5 INTS6 INTS7 INTS8 INTS9 INTU INVS IP6K1 IP6K2 IPMK IPO11 IPO13 IPO4 IPO7 IPO8 IPO9 IPPK IQCB1
IQCC IQCE IQCH IQCK IQCN IQGAP1 IQGAP2 IQGAP3 IQSEC3 IQUB IRAG1-AS1 IRAK1BP1 IRAK2 IRAK4 IREB2 IRF1 IRF2 IRF2BP1 IRF2BP2 IRF2BPL IRF3 IRF7 IRF9 IRGQ IRS1
IRS2 IRX3 IRX5 ISCA1 ISCA2 ISCU ISG15 ISG20 ISG20L2 ISL1 ISL2 ISLR2 ISOC1 ISOC2 IST1 ISY1 ISY1-RAB43 ISYNA1 ITCH ITFG1 ITFG2 ITGA1 ITGA2 ITGA3 ITGA4
ITGA5 ITGA6 ITGA9 ITGAV ITGB1 ITGB1BP1 ITGB1BP2 ITGB2 ITGB3 ITGB3BP ITGB5 ITGB8 ITGBL1 ITIH4 ITM2B ITM2C ITPA ITPK1 ITPKB ITPKC ITPR1 ITPR2 ITPRID2 ITPRIPL1 ITPRIPL2
ITSN1 ITSN2 IVD IVNS1ABP IWS1 IZUMO4 JADE1 JADE2 JADE3 JAG1 JAGN1 JAK1 JAK2 JAKMIP2 JAM2 JAM3 JARID2 JAZF1 JAZF1-AS1 JHY JKAMP JMJD1C JMJD4 JMJD6 JMJD7
JMJD7-PLA2G4B JMJD8 JMY JOSD1 JOSD2 JPH2 JPT1 JPT2 JPX JRK JRKL JTB JUN JUNB JUND JUP KANK2 KANSL1L KANSL2 KANSL3 KARS1 KAT2A KAT2B KAT5 KAT6A
KAT6B KAT7 KAT8 KATNA1 KATNAL1 KATNAL2 KATNB1 KATNBL1 KATNIP KAZALD1 KBTBD2 KBTBD3 KBTBD4 KBTBD6 KBTBD7 KBTBD8 KCMF1 KCNAB2 KCNB1 KCNC1 KCNC3 KCNG3 KCNH1 KCNH3 KCNH4
KCNH6 KCNH8 KCNIP2 KCNJ2 KCNK1 KCNK12 KCNMB4 KCNN3 KCNQ1OT1 KCNQ5 KCNT2 KCTD10 KCTD11 KCTD12 KCTD13 KCTD16 KCTD17 KCTD18 KCTD2 KCTD20 KCTD21 KCTD3 KCTD5 KCTD6 KCTD7
KCTD9 KDELR1 KDELR2 KDM1A KDM1B KDM2A KDM2B KDM3A KDM3B KDM4A KDM4B KDM4C KDM4D KDM5A KDM5B KDM5C KDM6A KDM7A KDM8 KDSR KEAP1 KGD4 KHDC4 KHDRBS1 KHK
KHNYN KHSRP KIAA0232 KIAA0319L KIAA0513 KIAA0586 KIAA0753 KIAA0825 KIAA1143 KIAA1191 KIAA1328 KIAA1549 KIAA1586 KIAA1958 KIAA2013 KICS2 KIDINS220 KIF11 KIF13A KIF13B KIF14 KIF15 KIF16B KIF17 KIF18A
KIF18B KIF1B KIF1C KIF20A KIF20B KIF21A KIF22 KIF23 KIF24 KIF26B KIF27 KIF2A KIF2C KIF3A KIF3B KIF3C KIF4A KIF5A KIF5B KIF6 KIF7 KIF9 KIFAP3 KIFBP KIFC2
KIFC3 KIN KIRREL1 KIRREL3 KITLG KIZ KLC1 KLC2 KLC4 KLF10 KLF11 KLF12 KLF13 KLF15 KLF16 KLF2 KLF3 KLF4 KLF5 KLF6 KLF7 KLF9 KLHDC1 KLHDC10 KLHDC2
KLHDC3 KLHDC4 KLHDC8B KLHDC9 KLHL10 KLHL11 KLHL12 KLHL15 KLHL17 KLHL18 KLHL2 KLHL20 KLHL21 KLHL22 KLHL24 KLHL25 KLHL26 KLHL27 KLHL28 KLHL42 KLHL5 KLHL7 KLHL8 KLHL9 KLLN
KMT2A KMT2C KMT2D KMT2E KMT5A KMT5B KMT5C KNL1 KNOP1 KNSTRN KNTC1 KPNA1 KPNA2 KPNA3 KPNA4 KPNA5 KPNA6 KPNB1 KPTN KRABD3 KRABD4 KRAS KRCC1 KRI1 KRIT1
KRR1 KRT18 KRT8 KRTCAP2 KRTCAP3 KTI12 KTN1 KTN1-AS1 KXD1 KYAT1 KYAT3 L1CAM L2HGDH L3HYPDH L3MBTL3 LACC1 LACTB LACTB2 LAGE3 LAMA3 LAMA5 LAMB1 LAMB2 LAMB3 LAMC1
LAMP1 LAMP2 LAMP5 LAMTOR1 LAMTOR2 LAMTOR3 LAMTOR4 LAMTOR5 LANCL1 LANCL2 LAP3 LAPTM4A LAPTM4B LAPTM5 LARP1B LARP4 LARP6 LARP7 LARS1 LARS2 LAS1L LASP1 LAT2 LATS1 LATS2
LAYN LBR LCA5 LCA5L LCAT LCLAT1 LCMT1 LCMT2 LCN8 LCOR LCORL LDAF1 LDAH LDB1 LDHA LDHB LDLR LDLRAD3 LDLRAP1 LEKR1 LEMD2 LEMD3 LENG1 LENG8 LENG9
LEO1 LEPR LEPROT LEPROTL1 LETM1 LETM2 LETMD1 LGALS1 LGALS3BP LGALS8-AS1 LGALSL LGR5 LGR6 LHB LHFPL2 LHFPL6 LHPP LIAS LIAT1 LIF LIG1 LIG3 LIG4 LIMA1 LIMD1
LIMD2 LIMK1 LIMK2 LIMS1 LIMS3 LIMS3-LOC440895 LIMS4 LIN37 LIN52 LIN54 LIN7B LIN7C LIN9 LINC00028 LINC00115 LINC00173 LINC00189 LINC00221 LINC00235 LINC00240 LINC00265 LINC00273 LINC00324 LINC00339 LINC00460
LINC00467 LINC00471 LINC00472 LINC00475 LINC00526 LINC00574 LINC00652 LINC01011 LINC01465 LINC01547 LINC01816 LINC01963 LINC02381 LINC02693 LINC02716 LINC02817 LINC02875 LINC02897 LINC02913 LINC03042 LINGO1 LINS1 LIPA LIPT1 LIPT2
LIX1L LLGL1 LLPH LMAN1 LMAN2 LMAN2L LMBR1 LMBR1L LMBRD2 LMF2 LMLN LMNA LMNB1 LMNB2 LMO1 LMO4 LMOD1 LMTK2 LNP1 LNPEP LNPK LNX2 LOC100093631 LOC100126784 LOC100128076
LOC100128164 LOC100128531 LOC100129361 LOC100129518 LOC100129917 LOC100130093 LOC100130417 LOC100130451 LOC100130691 LOC100130700 LOC100130950 LOC100130987 LOC100131496 LOC100131564 LOC100131655 LOC100131691 LOC100132352 LOC100132356 LOC100132891 LOC100133091 LOC100133315 LOC100134368 LOC100134868 LOC100268168 LOC100270804
LOC100272217 LOC100287015 LOC100287036 LOC100287042 LOC100287944 LOC100288069 LOC100288181 LOC100288842 LOC100288846 LOC100288911 LOC100288974 LOC100289230 LOC100289361 LOC100289495 LOC100289511 LOC100289561 LOC100294362 LOC100379224 LOC100499484 LOC100505549 LOC100505658 LOC100505666 LOC100505795 LOC100506023 LOC100506083
LOC100506178 LOC100506207 LOC100506314 LOC100506368 LOC100506469 LOC100506713 LOC100506746 LOC100506804 LOC100506844 LOC100506990 LOC100507053 LOC100507156 LOC100507217 LOC100507250 LOC100507346 LOC100507373 LOC100507462 LOC100507501 LOC100507557 LOC100507564 LOC100507634 LOC100630918 LOC100630923 LOC143666 LOC145783
LOC148413 LOC148709 LOC150776 LOC152225 LOC153684 LOC154761 LOC155060 LOC220729 LOC256880 LOC257396 LOC283731 LOC283922 LOC284023 LOC284080 LOC284648 LOC285074 LOC286059 LOC286190 LOC286238 LOC339874 LOC344967 LOC374443 LOC388242 LOC389247 LOC389705
LOC389765 LOC389906 LOC391322 LOC399815 LOC400548 LOC401052 LOC439994 LOC440028 LOC440434 LOC440600 LOC440700 LOC441242 LOC441666 LOC554206 LOC613038 LOC642236 LOC642361 LOC642846 LOC642852 LOC643339 LOC643542 LOC643770 LOC644656 LOC644961 LOC645166
LOC645513 LOC646626 LOC646762 LOC646862 LOC646903 LOC647323 LOC648691 LOC648987 LOC652276 LOC654342 LOC728024 LOC728175 LOC728323 LOC728392 LOC728554 LOC728613 LOC728730 LOC728743 LOC728752 LOC728819 LOC729506 LOC729970 LOC730101 LOC730668 LOC81691
LOC91450 LOC93622 LOH12CR2 LONP1 LONP2 LONRF1 LOX LOXHD1 LOXL2 LOXL3 LPCAT1 LPCAT2 LPCAT3 LPCAT4 LPGAT1 LPIN1 LPIN2 LPP LPP-AS2 LPXN LRATD1 LRBA LRCH1 LRCH3 LRCH4
LRFN3 LRFN4 LRGUK LRIF1 LRIG2 LRP1 LRP10 LRP11 LRP12 LRP1B LRP4 LRP5 LRP6 LRP8 LRPAP1 LRPPRC LRR1 LRRC1 LRRC14 LRRC17 LRRC2 LRRC24 LRRC27 LRRC28 LRRC34
LRRC37A3 LRRC3C LRRC4 LRRC40 LRRC41 LRRC42 LRRC45 LRRC46 LRRC47 LRRC49 LRRC56 LRRC57 LRRC58 LRRC59 LRRC73 LRRC75B LRRC8A LRRC8B LRRC8C LRRC8C-DT LRRCC1 LRRFIP2 LRRIQ1 LRRIQ3 LRRTM2
LRSAM1 LRTOMT LRWD1 LSG1 LSM1 LSM10 LSM11 LSM12 LSM14A LSM14B LSM3 LSM4 LSM5 LSM6 LSM7 LSS LTA4H LTAP1 LTBP1 LTBP2 LTBP3 LTN1 LTO1 LTV1 LUC7L
LUC7L2 LUC7L3 LURAP1 LURAP1L LUZP1 LUZP6 LY6K LY6S-AS1 LYAR LYL1 LYPD3 LYPD6 LYPLA1 LYPLA2 LYPLAL1 LYRM1 LYRM2 LYRM4 LYRM7 LYSET LYSMD1 LYSMD2 LYSMD3 LYST LZIC
LZTFL1 LZTR1 LZTS2 M6PR MAB21L1 MAB21L2 MACF1 MACIR MACO1 MACROD1 MACROD2 MACROH2A1 MACROH2A2 MAD1L1 MAD2L1 MAD2L1BP MAD2L2 MADD MAEA MAF1 MAFA MAFB MAFG MAFG-AS1 MAFK
MAGEA12 MAGEA2 MAGEA3 MAGEA6 MAGEF1 MAGEH1 MAGI1 MAGI2 MAGI2-AS3 MAGI3 MAGOH MAGOHB MAGT1 MAIP1 MAK MAK16 MALAT1 MALSU1 MALT1 MAMDC4 MAML1 MAML2 MAML3 MAMSTR MAN1A1
MAN1A2 MAN1B1 MAN1C1 MAN2A1 MAN2A2 MAN2B1 MAN2B2 MAN2C1 MANBA MANBAL MANEA MANEAL MANF MANSC1 MAP10 MAP1A MAP1B MAP1LC3B MAP1S MAP2 MAP2K1 MAP2K2 MAP2K3 MAP2K5 MAP2K6
MAP2K7 MAP3K1 MAP3K10 MAP3K11 MAP3K12 MAP3K13 MAP3K14 MAP3K20 MAP3K3 MAP3K4 MAP3K5 MAP3K6 MAP3K7 MAP3K8 MAP3K9 MAP4 MAP4K1 MAP4K2 MAP4K3 MAP4K4 MAP4K5 MAP7D1 MAP9 MAPDA MAPK1
MAPK11 MAPK12 MAPK14 MAPK1IP1L MAPK3 MAPK6 MAPK7 MAPK8IP1 MAPK8IP2 MAPK8IP3 MAPK9 MAPKAP1 MAPKAPK2 MAPKAPK3 MAPKAPK5 MAPKAPK5-AS1 MAPKBP1 MAPRE2 MAPRE3 MAPT MARCHF2 MARCHF3 MARCHF4 MARCHF5 MARCHF6
MARCHF7 MARCHF8 MARCKS MARCKSL1 MARF1 MARK1 MARK2 MARK3 MARS1 MARS2 MARVELD1 MAST2 MASTL MAT2A MAT2B MATCAP1 MATCAP2 MATN3 MATR3 MAU2 MAVS MAX MAZ MB21D2 MBD1
MBD2 MBD3 MBD4 MBD5 MBD6 MBIP MBLAC1 MBLAC2 MBNL1 MBNL2 MBOAT1 MBOAT2 MBOAT7 MBTD1 MBTPS1 MBTPS2 MC1R MCAT MCC MCCC1 MCCC2 MCCD1 MCEE MCF2L2 MCFD2
MCL1 MCM10 MCM2 MCM3 MCM3AP MCM3AP-AS1 MCM4 MCM5 MCM6 MCM7 MCM8 MCMBP MCOLN1 MCPH1 MCRIP1 MCRIP2 MCRS1 MCTS1 MCTS2 MCU MCUB MCUR1 MDC1 MDGA1 MDH1
MDH1B MDH2 MDK MDM2 MDM4 MDN1 MDP1 ME2 MEA1 MEAF6 MEAK7 MECOM MECR MED1 MED10 MED11 MED12 MED12L MED13 MED13L MED14 MED15 MED16 MED17 MED18
MED19 MED20 MED21 MED22 MED23 MED24 MED25 MED26 MED27 MED28 MED29 MED30 MED31 MED4 MED6 MED7 MED8 MED9 MEF2A MEF2D MEGF10 MEGF8 MEGF9 MEIG1 MEIS1
MEIS2 MEIS3 MELK MELTF MEMO1 MEN1 MEPCE MERTK MESD MESP1 MET METAP1 METAP1D METAP2 METRN METRNL METTL1 METTL13 METTL14 METTL15 METTL16 METTL17 METTL18 METTL21A METTL23
METTL25 METTL25B METTL26 METTL2A METTL2B METTL3 METTL4 METTL5 METTL6 METTL8 METTL9 MEX3A MEX3B MEX3C MEX3D MFAP1 MFAP2 MFAP3 MFAP3L MFAP4 MFF MFGE8 MFN1 MFN2 MFSD1
MFSD11 MFSD12 MFSD2A MFSD6 MFSD8 MGA MGAT1 MGAT2 MGAT4B MGAT5B MGC12916 MGC16275 MGC45800 MGC72080 MGME1 MGP MGRN1 MGST2 MGST3 MIA3 MIAT MIB1 MIB2 MICAL1 MICAL2
MICAL3 MICALL1 MICALL2 MICOS10 MICOS10-NBL1 MICOS13 MICU1 MICU2 MICU3 MID1IP1 MIDEAS MIDN MIEF1 MIEF2 MIEN1 MIER1 MIER3 MIF MIF4GD MIGA1 MIGA2 MIIP MIMS1 MINDY1 MINDY2
MINDY3 MINDY4 MINK1 MINPP1 MIOS MIPEP MIR100HG MIR106B MIR1181 MIR1204 MIR1226 MIR1236 MIR1245A MIR1245B MIR1253 MIR125B1 MIR125B2 MIR1260B MIR1281 MIR1282 MIR1284 MIR1292 MIR130B MIR132 MIR137
MIR141 MIR150 MIR153-1 MIR1538 MIR1539 MIR155 MIR17 MIR17HG MIR181A2HG MIR18A MIR1908 MIR191 MIR1915 MIR1915HG MIR193A MIR193B MIR199A1 MIR199A2 MIR19A MIR200C MIR20A MIR21 MIR2110 MIR2116 MIR212
MIR22 MIR2277 MIR22HG MIR23A MIR23AHG MIR24-2 MIR25 MIR2682 MIR27A MIR2861 MIR29A MIR301B MIR3124 MIR3143 MIR3153 MIR3165 MIR3175 MIR3178 MIR3180-1 MIR3180-2 MIR3180-3 MIR3180-4 MIR3180-5 MIR3184 MIR3187
MIR3188 MIR3189 MIR3190 MIR3191 MIR3193 MIR3198-2 MIR3199-1 MIR3199-2 MIR320A MIR33B MIR345 MIR3605 MIR3610 MIR3613 MIR3615 MIR3619 MIR3648-1 MIR3649 MIR3650 MIR3651 MIR3652 MIR3654 MIR3655 MIR3656 MIR3661
MIR3678 MIR3684 MIR3687-1 MIR378D2 MIR3912 MIR3913-1 MIR3913-2 MIR3917 MIR3925 MIR3928 MIR3939 MIR3944 MIR3960 MIR423 MIR425 MIR4258 MIR4322 MIR4426 MIR4434 MIR4435-1 MIR4435-2 MIR4442 MIR4449 MIR4453 MIR4453HG

Gene set: SIN3A_SK-N-SH_hg19_2
